Organism: Drosophila melanogaster
Source: FlyBase phenotype annotations (phenotypic class, or the anatomical structure affected)

Genes whose perturbation gives this phenotype (2):
- hh (hedgehog): hh<19> PMID:8951072
- SoxN (SoxNeuro): SoxN<GA1192> PMID:12183372

Phenotype: neuroblast NB2-1
Neuroblast that delaminates at S4 and generates approximately 15 primary local interneurons (Schmid et al., 1999). In the embryo, one of these cells can be found in each hemisegment from S1-A10 (Birkholz et al., 2013; Urbach et al., 2016). In the larva, it resumes proliferation in all thoracic segments (Truman et al., 2016). The neurons that develop from this neuroblast after larval hatching form postembryonic lineage 2 (Lacin and Truman, 2016).
Identifier: FBbt:00001410
Synonyms: lineage 2 neuroblast; lineage NB2-1 neuroblast; NB 2; neuroblast 2; neuroblast NB2-1
Parent terms: is a stage 4 neuroblast; is a segmentally-repeated neuroblast
